Carney complex
Homo sapiens, Orphanet rare diseases and associated genes

A rare endocrine disease characterized by lentigines with a specific peri-orifical distribution, blue nevus, myxomas, various endocrine tumors including primary pigmented nodular adrenocortical disease (PPNAD), acromegaly, thyroid tumors, and a wide range of other tumors.

Identifier: ORPHA:1359
Parent terms: is a Rare cardiac tumor; is a Genetic cardiac tumor; is a Multiple polyglandular tumor; is a Genetic hyperpigmentation of the skin; is a Inherited cancer-predisposing syndrome; is a Hyperpigmentation of the skin; is a Rare disease with adrenal Cushing syndrome as a major feature; is a Adrenal/paraganglial tumor

Associated genes (2):
- PDE11A (phosphodiesterase 11A): modifying germline mutation, PMID:21047926
- PRKAR1A (protein kinase cAMP-dependent type I regulatory subunit alpha): disease-causing germline mutation(s) (loss of function), PMID:20301463
